Organism: Schizosaccharomyces pombe
Source: Gene Ontology annotations
Aspect: biological process
Evidence codes: IMP mutant phenotype

Genes annotated directly (1):
- trz2 (3'-tRNA-processing endonuclease Trz2): involved in, IMP PMID:23928301

GO term: mitochondrial polycistronic RNA processing
The conversion of polycistronic RNA transcribed from a mitochondrial genome into mono- or bi-cistronic RNAs.
Identifier: GO:0140040
Parent terms: is a mitochondrial RNA processing
